HP_ESOPHAGITIS
Homo sapiens, MSigDB 2026.2.Hs, Human Phenotype Ontology

Esophagitis. Inflammation of the esophagus. [https://orcid.org/0000-0002-0736-9199]

Exact source: HP:0100633

Members (44):
ATAD1 ATP7A CARD8 CARMIL2 CDKN1B DOCK8 DSG1 ELF4 FEM1B FERMT1 GLRA1 GLRB GPHN GRB10 IARS1 IL17RC IPO8 KDM6B LMX1B MEN1 MYH11 PGM3 PHGDH PIK3CD PPFIA3
PSPH REL RNF31 RPL11 SLC2A10 SLC6A5 SMAD2 SMAD3 STAT3 STAT6 STXBP1 TCF4 TGFB1 TGFB2 TGFB3 TGFBR1 TGFBR2 TRAPPC11 ZFX
